Endothelial Cell Of Lymphatic vessel - Lymph Node
Homo sapiens, Enrichr library HuBMAP ASCTplusB augmented 2022

Set type: marker genes of a cell type
Resource: https://hubmapconsortium.github.io/ccf-asct-reporter/

Genes (118):
CD163, TNFRSF9, CLDN5, CMKLR1, GGTA1P, C7, ITGAM, CD33, C5AR1, PTPRC, CCR1, MEOX2, TLR8, CD274, ACVRL1, OLFML2B, STAB2, IGFBP7, C3, DAB2, CSF3R, C1QB, PRRX1, FGD5, IL33,
CNRIP1, TAL1, CCL2, NT5E, CAV1, CDH11, APLNR, CD14, AQP9, SPI1, TNFRSF11B, VCAN, ITGA8, CADM3, PDPN, NUDT4, DLC1, CD209, ACKR4, FBN1, EDNRB, PROX1, TMEM176A, MYCT1, APOE,
LYVE1, PLSCR4, MFAP4, CSF1R, MEDAG, ACKR1, FXYD6, CYYR1, CLEC4G, ZNF521, CAVIN2, S100A8, HGF, FPR1, C1QA, CD68, MMP2, ISLR, NRP2, CD86, CLEC4M, CXCL12, FIBIN, COL1A2, CD34,
IL3RA, CDH5, NFAM1, RAMP2, LDB2, RUNX1T1, DPT, CLDN11, SIGLEC1, FMO2, THY1, TIE1, VCAM1, PECAM1, CCN2, ICAM1, IL34, VSIG4, CP, COL4A1, ALPL, EGFLAM, ZNF423, STARD8, C1S,
C1QC, FMO3, PODN, SLCO2B1, CX3CL1, IRAK3, EFEMP1, IL18, STAB1, A2M, CPXM2, SERPINF1, ADH1B, CLEC10A, PDGFRA, GJA1, MARCO, C2
